# Large sternal ossification centers

Organism: Homo sapiens
Source: Human Phenotype Ontology gene annotations

Genes with this phenotype in their diseases (1):
- NFIX (nuclear factor I X): Marshall-Smith syndrome (OMIM:602535)

Identifier: HP:0006642
Synonyms: Large sternal ossification centres
Parent terms: is a Abnormal sternal ossification
